Organism: Danio rerio
Source: Gene Ontology annotations
Aspect: molecular function
Evidence codes: IEA electronic annotation

Genes annotated directly (1):
- bco2a (beta-carotene oxygenase 2a): enables, IEA

GO term: beta,beta-carotene-9',10'-cleaving oxygenase activity
Catalysis of the reaction: beta-carotene + O2 = 10'-apo-beta-carotenal + beta-ionone.
Identifier: GO:0102076
Parent terms: is a oxidoreductase activity, acting on single donors with incorporation of molecular oxygen, incorporation of two atoms of oxygen
